Organism: Homo sapiens
Source: Rat Genome Database disease ontology annotations
Evidence codes: IAGP association of genotype and phenotype

Genes annotated directly (1):
- FLCN (folliculin): IAGP from ClinVar; IAGP from OMIM; IAGP from ClinVar PMID:12204536; 8 more

Disease: primary spontaneous pneumothorax
A pneumothorax that is characterized by an abnormal accumulation of air in the space between the lungs and the chest cavity that can result in the partial or complete collapse of a lung.
Identifier: DOID:0080218
Synonyms: familial spontaneous pneumothorax
Parent terms: is a pneumothorax
